TG(22:0/20:4(8Z,11Z,14Z,17Z)/18:4(6Z,9Z,12Z,15Z))
Homo sapiens, Harmonizome dataset HMDB Metabolites of Enzymes

Link: http://www.hmdb.ca/metabolites/HMDB46900
Set type: metabolite
Association: protein-metabolite associations by manual literature curation
Measurement: association by literature curation

Genes (34):
- MOGAT2 (monoacylglycerol O-acyltransferase 2)
- CPT1B (carnitine palmitoyltransferase 1B)
- PNLIP (pancreatic lipase)
- LIPC (lipase C, hepatic type)
- LIPG (lipase G, endothelial type)
- APOA4 (apolipoprotein A4)
- APOB (apolipoprotein B)
- MOGAT1 (monoacylglycerol O-acyltransferase 1)
- P4HB (prolyl 4-hydroxylase subunit beta)
- MTTP (microsomal triglyceride transfer protein)
- PNLIPRP2 (pancreatic lipase related protein 2 (gene/pseudogene))
- CD36 (CD36 molecule (CD36 blood group))
- APOA5 (apolipoprotein A5)
- APOC3 (apolipoprotein C3)
- PLB1 (phospholipase B1)
- PNPLA4 (patatin like domain 4, phospholipase and triacylglycerol lipase)
- CES1 (carboxylesterase 1)
- DGAT1 (diacylglycerol O-acyltransferase 1)
- CEL (carboxyl ester lipase)
- APOE (apolipoprotein E)
- APOA1 (apolipoprotein A1)
- PNLIPRP1 (pancreatic lipase related protein 1)
- CPT1A (carnitine palmitoyltransferase 1A)
- LIPA (lipase A, lysosomal acid type)
- CPT2 (carnitine palmitoyltransferase 2)
- SLC27A1 (solute carrier family 27 member 1)
- MOGAT3 (monoacylglycerol O-acyltransferase 3)
- CETP (cholesteryl ester transfer protein)
- LIPE (lipase E, hormone sensitive type)
- MGLL (monoglyceride lipase)
- LPL (lipoprotein lipase)
- PNPLA3 (patatin like domain 3, 1-acylglycerol-3-phosphate O-acyltransferase)
- LIPF (lipase F, gastric type)
- DGAT2 (diacylglycerol O-acyltransferase 2)
